# nephrogenic mesenchyme morphogenesis (GO:0072134)

Organism: Mus musculus
Source: miEAA, GO Annotations indirect mature

microRNAs (8):
- mmu-miR-122-5p
- mmu-miR-146b-5p
- mmu-miR-15a-5p
- mmu-miR-23b-3p
- mmu-miR-24-3p
- mmu-miR-26a-5p
- mmu-miR-27b-3p
- mmu-miR-324-3p
